negative regulation of antigen processing and presentation of peptide antigen via MHC class II
Canis lupus familiaris, Gene Ontology annotations

Any process that stops, prevents, or reduces the frequency, rate, or extent of antigen processing and presentation of peptide antigen via MHC class II.

Identifier: GO:0002587
Synonyms: down regulation of antigen processing and presentation of peptide antigen via MHC class II; down-regulation of antigen processing and presentation of peptide antigen via MHC class II; downregulation of antigen processing and presentation of peptide antigen via MHC class II; negative regulation of peptide antigen processing and presentation via MHC class II
Parent terms: is a negative regulation of antigen processing and presentation of peptide or polysaccharide antigen via MHC class II; is a negative regulation of antigen processing and presentation of peptide antigen; is a regulation of antigen processing and presentation of peptide antigen via MHC class II
Regulates: negatively regulates antigen processing and presentation of peptide antigen via MHC class II
Aspect: biological process
Evidence codes: IEA electronic annotation

Genes annotated directly (1):
- HLA-DOA: involved in, IEA
